microRNA set: SPOCK1
Species: Homo sapiens
Database: miEAA, NPInter mature

microRNAs (105):
- hsa-miR-3198
- hsa-miR-548c-3p
- hsa-miR-3164
- hsa-miR-501-3p
- hsa-miR-1244
- hsa-miR-578
- hsa-miR-140-3p
- hsa-miR-873-5p
- hsa-miR-548i
- hsa-miR-4309
- hsa-miR-549a-3p
- hsa-miR-4265
- hsa-miR-548j-5p
- hsa-miR-561-3p
- hsa-miR-135a-3p
- hsa-miR-545-3p
- hsa-miR-26a-2-3p
- hsa-miR-105-3p
- hsa-miR-548b-3p
- hsa-miR-769-3p
- hsa-miR-510-5p
- hsa-miR-302d-3p
- hsa-miR-372-3p
- hsa-miR-495-3p
- hsa-miR-599
- hsa-miR-590-3p
- hsa-miR-130b-3p
- hsa-miR-1322
- hsa-miR-150-3p
- hsa-miR-3162-5p
- hsa-miR-4294
- hsa-miR-1915-3p
- hsa-miR-1284
- hsa-miR-500a-3p
- hsa-miR-625-3p
- hsa-miR-21-3p
- hsa-miR-222-3p
- hsa-miR-302c-3p
- hsa-miR-302a-3p
- hsa-miR-548o-3p
- hsa-miR-1252-5p
- hsa-miR-2115-3p
- hsa-miR-556-3p
- hsa-miR-1275
- hsa-miR-548e-3p
- hsa-miR-520d-3p
- hsa-miR-19a-3p
- hsa-miR-4282
- hsa-miR-520e-3p
- hsa-miR-892a
- hsa-miR-548w
- hsa-miR-3166
- hsa-miR-7-2-3p
- hsa-miR-548l
- hsa-miR-581
- hsa-miR-1297
- hsa-miR-4306
- hsa-miR-582-3p
- hsa-miR-138-2-3p
- hsa-miR-589-3p
- hsa-miR-548a-5p
- hsa-miR-548h-5p
- hsa-miR-502-3p
- hsa-miR-924
- hsa-miR-373-3p
- hsa-miR-3158-3p
- hsa-miR-19b-1-5p
- hsa-miR-33a-3p
- hsa-miR-302b-3p
- hsa-miR-1253
- hsa-miR-1323
- hsa-miR-571
- hsa-miR-34c-3p
- hsa-miR-548d-3p
- hsa-miR-3163
- hsa-miR-1324
- hsa-miR-524-3p
- hsa-miR-593-3p
- hsa-miR-1183
- hsa-miR-499a-3p
- hsa-miR-185-3p
- hsa-miR-3118
- hsa-miR-3065-3p
- hsa-miR-4322
- hsa-miR-4307
- hsa-miR-331-3p
- hsa-miR-146a-3p
- hsa-miR-4326
- hsa-miR-432-3p
- hsa-miR-922
- hsa-miR-124-3p
- hsa-miR-559
- hsa-miR-4276
- hsa-miR-509-3p
- hsa-miR-26b-3p
- hsa-miR-139-3p
- hsa-miR-4296
- hsa-miR-888-3p
- hsa-miR-577
- hsa-miR-452-3p
- hsa-miR-129-2-3p
- hsa-miR-548k
- hsa-miR-151a-3p
- hsa-miR-221-3p
- hsa-miR-2113
